# cartilage development

Organism: Macaca mulatta
Source: Gene Ontology annotations
Aspect: biological process
Evidence codes: IBA biological aspect of ancestor; IEA electronic annotation; ISS sequence or structural similarity

The process whose specific outcome is the progression of a cartilage element over time, from its formation to the mature structure. Cartilage elements are skeletal elements that consist of connective tissue dominated by extracellular matrix containing collagen type II and large amounts of proteoglycan, particularly chondroitin sulfate.

Genes annotated directly (6):
- COL11A2 (collagen type XI alpha 2 chain): involved in, IEA; IBA
- DDRGK1 (DDRGK domain containing 1): involved in, IEA; IBA
- HYAL1 (hyaluronidase 1): involved in, IEA; ISS
- HYAL2 (hyaluronidase 2): involved in, IEA; ISS
- SOX9 (SRY-box transcription factor 9): involved in, IEA; ISS
- SULF1 (sulfatase 1): involved in, ISS; IEA

Genes annotated directly: involved in, IEA (18):
- CD44 (CD44 molecule)
- CREB3L2 (cAMP responsive element binding protein 3 like 2)
- FGFR3 (fibroblast growth factor receptor 3)
- GATA3 (GATA binding protein 3)
- HES5 (hes family bHLH transcription factor 5)
- HYAL3 (hyaluronidase 3)
- IL17F (interleukin 17F)
- ITGB8 (integrin subunit beta 8)
- NFATC2 (nuclear factor of activated T cells 2)
- NFIA (nuclear factor I A)
- NPR2 (natriuretic peptide receptor 2)
- PKD1 (polycystin 1, transient receptor potential channel interacting)
- SNORC (secondary ossification center associated regulator of chondrocyte maturation)
- SULF2 (sulfatase 2)
- TGFBR2 (transforming growth factor beta receptor 2)
- TRIP11 (thyroid hormone receptor interactor 11)
- WNT7A (Wnt family member 7A)
- ZBTB16 (zinc finger and BTB domain containing 16)

Further genes annotated to more specific terms (35):
- ADAMTS12 (ADAM metallopeptidase with thrombospondin type 1 motif 12)
- ATF2 (activating transcription factor 2)
- BMP2 (bone morphogenetic protein 2)
- BMP4 (bone morphogenetic protein 4)
- BMPR1A (bone morphogenetic protein receptor type 1A)
- BMPR1B (bone morphogenetic protein receptor type 1B)
- BMPR2 (bone morphogenetic protein receptor type 2)
- BPNT2 (3'(2'), 5'-bisphosphate nucleotidase 2)
- CCN3 (cellular communication network factor 3)
- CER1 (cerberus 1, DAN family BMP antagonist)
- COL2A1 (collagen type II alpha 1 chain)
- EPYC (epiphycan)
- FGF4 (fibroblast growth factor 4)
- GDF5 (growth differentiation factor 5)
- HMGA2 (high mobility group AT-hook 2)
- MUSTN1 (musculoskeletal, embryonic nuclear protein 1)
- NFIB (nuclear factor I B)
- NPPC (natriuretic peptide C)
- OGN (osteoglycin)
- OPTC (opticin)
- OSR1 (odd-skipped related transcription factor 1)
- OTOR (otoraplin)
- RARG (retinoic acid receptor gamma)
- RB1 (RB transcriptional corepressor 1)
- RUNX1 (RUNX family transcription factor 1)
- RUNX2 (RUNX family transcription factor 2)
- RUNX3 (RUNX family transcription factor 3)
- SLC26A2 (solute carrier family 26 member 2)
- SNX19 (sorting nexin 19)
- STIMATE (STIM activating enhancer)
- TGFB1 (transforming growth factor beta 1)
- TRPV4 (transient receptor potential cation channel subfamily V member 4)
- WNT10B (Wnt family member 10B)
- WNT2B (Wnt family member 2B)
- WNT5B (Wnt family member 5B)

Identifier: GO:0051216
Synonyms: cartilage biogenesis; cartilage biosynthesis; cartilage element development; cartilage formation; cartilage organ development; chondrogenesis
Parent terms: is a animal organ development; part of skeletal system development; part of connective tissue development
Child terms with annotated genes: cartilage condensation (4); chondrocyte differentiation (33); cartilage development involved in endochondral bone morphogenesis (7); chondroblast differentiation (2); articular cartilage development (3)
